ZBTB25 (zinc finger and BTB domain containing 25)
Homo sapiens, ChEA3 tissue library, urinary

Content: genes co-expressed with the factor in samples of this tissue

Co-expressed genes (300):
ZNF382, ZBTB8A, TLCD2, GABPB2, FCAR, CHST12, RP11-229P13.2, ZNF70, ZNF766, AP006285.1, AP006285.2, CA5A, MORN3, AC111200.2, BCAS4, RP11-286N22.8, GFI1B, AGO3, TSLIG3C, SPRYD4, ZNF713, PMCHL1, DNAJC5B, PRR27, PLA2G2C,
EIF3EP2, STMND1, AL360294.1, ZNF383, DZANK1, RPS6P20, STKLD1, SLC36A3, TSPAN10, IZUMO2, IDO2, IZUMO1, PSPN, PCBD2, AP1M1, SPATA31C1, TRIM73, RP5-859M6.1, ZNF445, ADGRD2, AMD1P4, RP11-1016B18.1, ZNF557, RAD51D, AC105339.1,
ZBTB8B, HEMK1, SLC35E3, DAPK2, IL40, GMEB1, TRAPPC2, YWHAQP5, MTND2P12, ZDHHC24, HAMP, RP11-333E13.4, OPA3, TRPC5, METTL2B, PDILT, DAND5, P2RX5-TAX1BP3, ZNF7, MTPAP, DUSP28, TAF8, CYB561A3, AC010287.1, TCEANC,
CRX, AC009967.3, FAM227A, AC005176.2, TYW5, TRIM72, FBXL20, WDR31, COX6B2, CCDC38, CA6, HINFP, NPAP1P3, GTF2IP11, RP11-820K3.3, ORAI2, C17orf75, TMEM192, GATD1, ZNF891, AC110926.4, ZNF829, C5AR2, AACS, ARHGAP42P4,
RPP14, RP11-266I3.1, BEND2, NOL9, RP11-77H9.1, RP5-961K14.2, GPR12, ZNF674, SCAND2P, RP11-648O15.1, MTND4P30, YIPF4, TNFRSF9, IRGQ, LAT2, PRAM1, TMEM68, C9orf85, FUT2BP, PRXL2C, FAM177A1, DNAAF6, TBXA2R, HMGB1P8, ZNF789,
FLJ42102, HMGB1P39, RP11-34P1.1, C1orf167, FCRL2, CTRC, ZNF431, RSPH10B2, CSF2RA, EFCAB11, MPV17L, ANKLE2, LRRC36, SPATA21, BRDT, ZNF599, RPS6KA5, ST3GAL2, DRC8, RILPL1, ABCB9, GCNA, AC016712.1, ASB18, CABP4,
SLC19A4P, ZNF90P3, LRIG2, ATP6V0A2, RP11-270M14.1, RP11-347J14.4, FAM221A, BTBD18, FBXO48, SLC5A5, LINC02210, MDM4, NRDE2, MTO1, SH2D3A, MPIG6B, VENTXP4, SLC25A16, ARHGAP42P5, AP5S1, ART3, MTND1P10, TVP23C, NBR2, RP11-444E17.6,
PLCXD1, AKR1D1, PTGES3L, A1BG, GPN2, RSPH3, ZNF556, RP11-570L14.1, XXBAC-BCX105G6.12, ARPIN, NT5DC3, LY6G5C, RP11-1348G14.1, AL354828.1, PSMD9, HEATR9, CFAP97D1, KLHL33, PCSK7, TSLIG1, MYL10, FAM131A, ZNF793, CASP16P, TERB1,
PANO1, PBOV1, C15orf40, RP13-130D24.1, VTI1A, SAR1B, ZNF101, TBC1D27P, CCL16, PAAF1, SLC60A2, TMEM67, TMEM239, NANOG, EXOSC6, FBXO43, TMC1, KCNK6, ZNF716, ZNF136, NOTO, RP11-44F14.1, IAPP, LRRD1, IL12RB1,
MAPKAPK5, OPRD1, PNLIPP1, HIF1AN, GEMIN6, PEX26, ZNF483, WDR73, ETF1P2, CTD-2521M24.4, AC074019.2, NLRP12, ISLR2, HSCB, DNAAF1, MILR1, KLK10, CTD-2245F17.3, TCEANC2, SPN, DFFB, ING5, LY6G5B, CTD-3105H18.14, AC073551.1,
TRMT10B, KCNJ14, RP11-606M12.1, USHBP1, AC092933.4, TRUB2, RP4-701O16.5, ESCO1, METTL21A, RPL7AP65, TSPAN31, SPACA7, RP1-296G17.3, FRRS1L, AL354828.2, COX18, ABHD1, RP11-483G21.3, GOSR1, RPL30P11, SETDB2, DRAXIN, TM2D1, OR1AB1P, CEACAM8,
FANCD2OS, TAS2R3, RP11-449H3.1, THAP6, TERB2, SMAD2, PSMG4, NLRC3, AC083899.1, PADI4, MDS2, KRT8P29, GTF2IRD2, RASGRP3, COG8, C2orf80, RBM28, MPLKIP, NCBP3, AL353898.1, IARS2P1, TRAPPC5, XPNPEP3, AC068044.1, PCDHA10
